VITAMIN K1
Homo sapiens, DSigDB

Evidence: approved drug, PubChem bioassay activity

Targets (1):
- AHR (aryl hydrocarbon receptor): AhR Potency (uM) 12.8312 uM; Potency 26.6032 uM
